Organism: Mus musculus
Source: Enrichr library MGI Mammalian Phenotype 2017
Set type: genes associated with a phenotype

Genes (14):
- Chrna1 (cholinergic receptor nicotinic alpha 1 subunit)
- Chrng (cholinergic receptor, nicotinic, gamma polypeptide)
- Col13a1 (collagen, type XIII, alpha 1)
- Dnajc5 (DnaJ heat shock protein family (Hsp40) member C5)
- Eef1a2 (eukaryotic translation elongation factor 1 alpha 2)
- Hspg2 (perlecan (heparan sulfate proteoglycan 2))
- Musk (muscle, skeletal, receptor tyrosine kinase)
- Nrg1 (neuregulin 1)
- Pex10 (peroxisomal biogenesis factor 10)
- Prkcq (protein kinase C, theta)
- Slc18a3 (solute carrier family 18 (vesicular monoamine), member 3)
- Smn1 (survival motor neuron 1)
- Snap25 (synaptosomal-associated protein 25)
- Uchl1 (ubiquitin carboxy-terminal hydrolase L1)

Set: MP:0002914 abnormal endplate potential
